Organism: Homo sapiens
Source: DisGeNET, all sources
Class: Disease or Syndrome

Score 0.1 to 0.3 (6):
- LCT (lactase)
- ENG (endoglin)
- MTOR (mechanistic target of rapamycin kinase)
- GLB1 (galactosidase beta 1)
- MCM6 (minichromosome maintenance complex component 6)
- PGM3 (phosphoglucomutase 3)

Score below 0.1, mostly text-mined (5):
CSN2, CASR, FUT2, VDR, DDX43

Disease: Lactose Intolerance
UMLS: C0022951
